PE(dm18:0/18:1(11Z))
Homo sapiens, Harmonizome dataset HMDB Metabolites of Enzymes

Link: http://www.hmdb.ca/metabolites/HMDB11374
Set type: metabolite
Association: protein-metabolite associations by manual literature curation
Measurement: association by literature curation

Genes (30):
- CEPT1 (choline/ethanolamine phosphotransferase 1)
- NAPEPLD (N-acyl phosphatidylethanolamine phospholipase D)
- PLSCR2 (phospholipid scramblase 2)
- PLD1 (phospholipase D1)
- SELENOI (selenoprotein I)
- ATP8A1 (ATPase phospholipid transporting 8A1)
- ATP8B4 (ATPase phospholipid transporting 8B4 (putative))
- PEBP1 (phosphatidylethanolamine binding protein 1)
- PLTP (phospholipid transfer protein)
- PLD4 (phospholipase D family member 4)
- PLSCR4 (phospholipid scramblase 4)
- ATP10D (ATPase phospholipid transporting 10D (putative))
- PLSCR3 (phospholipid scramblase 3)
- ATP11A (ATPase phospholipid transporting 11A)
- PLD2 (phospholipase D2)
- PLSCR5 (phospholipid scramblase family member 5)
- PLSCR1 (phospholipid scramblase 1)
- ATP8B3 (ATPase phospholipid transporting 8B3)
- ATP8B1 (ATPase phospholipid transporting 8B1)
- ATP11C (ATPase phospholipid transporting 11C (ATP11C blood group))
- ATP10A (ATPase phospholipid transporting 10A (putative))
- ATP8A2 (ATPase phospholipid transporting 8A2)
- PEBP4 (phosphatidylethanolamine binding protein 4)
- ATP11B (ATPase phospholipid transporting 11B (putative))
- PLD3 (phospholipase D family member 3)
- ATP8B2 (ATPase phospholipid transporting 8B2)
- ATP10B (ATPase phospholipid transporting 10B (putative))
- ATP9A (ATPase phospholipid transporting 9A)
- PISD (phosphatidylserine decarboxylase)
- ABHD4 (abhydrolase domain containing 4, N-acyl phospholipase B)
